Organism: Homo sapiens
Source: Rat Genome Database disease ontology annotations
Evidence codes: IAGP association of genotype and phenotype

Genes annotated directly (1):
- VAX1 (ventral anterior homeobox 1): IAGP from ClinVar; IAGP from OMIM; IAGP from ClinVar PMID:25741868; 1 more

Disease: syndromic microphthalmia 11
A syndromic microphthalmia characterized by microphthalmia, cleft lip and palate, and agenesis of the corpus callosum that has material basis in homozygous or compound heterozygous mutation in VAX1 on chromosome 10q25.3.
Identifier: DOID:0111804
Synonyms: MCOPS11; VAX1-RELATED CONDITION
Parent terms: is a syndromic microphthalmia
